Organism: Caenorhabditis elegans
Source: Gene Ontology annotations
Aspect: molecular function
Evidence codes: IEA electronic annotation

Genes annotated directly (1):
- dph-5: enables, IEA

GO term: diphthine methyl ester synthase activity
Catalysis of the reaction: 2-[(3S)-amino-3-carboxypropyl]-L-histidyl-[translation elongation factor 2] + 4 S-adenosyl-L-methionine = diphthine methyl ester-[translation elongation factor 2] + 3 H+ + 4 S-adenosyl-L-homocysteine.
Identifier: GO:0141133
Parent terms: is a protein methyltransferase activity; is a S-adenosylmethionine-dependent methyltransferase activity
